Metabolism
Homo sapiens, Harmonizome dataset Reactome Pathways 2024

disease cluster belonging to disease group metabolic (Genetic Association Database)

Link: https://reactome.org/PathwayBrowser/#/R-HSA-1430728
Set type: pathway
Association: protein-pathway associations from curated pathways
Measurement: association by literature curation

Genes (2159):
PTDSS1, ARMC8, SLC10A1, COX8C, ALB, HYKK, PLPP6, PLA2G15, ELOVL5, PGS1, CEPT1, UGT1A6, MBTPS2, NMNAT3, UGT1A10, CGA, MMS19, UXS1, GNB1, B4GALT2, ENO3, B3GALT4, NDUFC2, GNB4, NUP54,
LYRM4, AKR7L, PDHA2, HAL, ALDH18A1, ISCA2, PSMB6, PTGES2, SHPK, KCNJ11, GNA11, TTR, GSTM5, RPL12, VKORC1L1, GLS, SLC37A4, G0S2, CYP11B2, SCD5, UGT3A2, PSMD8, SLC35B3, NDUFB6, GCH1,
B3GALNT1, RBP4, COX18, CA9, SLC10A2, SLC25A2, CYP4F3, FABP3, HSD17B8, MPC1L, RETSAT, PIK3CA, SPR, HS6ST2, PTGR2, ASRGL1, ALAS2, PPP2R1B, FMO1, AOC1, ALDOA, HSD17B14, STARD3, SURF1, NAXD,
POM121, PLCB1, PTEN, PFKM, ACOT1, LPIN2, PFKP, RIMKLA, FUT3, CDO1, NUP155, PKM, GSTM4, DHFR, HIGD1A, GLB1, CYP24A1, ACBD5, PGD, GPD1L, CIAPIN1, MFSD2A, FA2H, DGAT1, CPT1A,
GPAT4, PC, RPL21, SLC5A5, PSMC5, RPL3, GALC, ARF1, NDUFA7, CACNB3, MSMO1, TSHB, ARNT, ACSL4, PRKACA, GSTM3, RIDA, RXRA, SLC46A1, CYP2A6, NEU2, GK3, SGSH, CYP2A7, CIAO2B,
CDK19, PPP1CA, NDUFAF7, FABP4, MBOAT2, CHST11, GBA2, MCCC1, COQ8B, SULT1C2, PHKB, BDH1, STARD4, STARD6, NRF1, ACSS2, CHSY1, ORMDL2, GPCPD1, NMRAL1, ATP5F1D, COQ7, TIAM2, MKLN1, HAO2,
PLD6, RPL15, COX7A2L, PSMB4, NADSYN1, INPPL1, LSS, MAOB, THTPA, OGN, TYMP, SCO1, PFKFB2, TKT, RGL1, PHKG2, MTAP, PRKAR1B, UQCC1, CBS, MIGA1, RMND5B, CACNA1C, ACBD4, FDX1,
NUDT4, GYG2, NDUFS4, GCKR, CSKMT, PSMD7, GLRX, SREBF2, PPIP5K1, PPARD, PI4KA, SEM1, GPIHBP1, KYAT3, PODXL2, LPCAT4, UBE2I, SGPP1, PSMB5, NUP88, MGST3, GSTA5, FFAR1, PLA1A, PTGIS,
FUT5, MOGAT1, RPE, SUCLG1, AKR1B10, ASMT, CH25H, ATP5MK, DHRS7B, PLA2G3, RPL23A, IQGAP1, COX20, OAZ2, RPL36, LBR, RIMKLB, LTA4H, SLC6A11, NFYB, FAAH, UBC, RPL4, STARD7, ALDOC,
ASS1, PSMA1, PLEKHA4, HELZ2, CHPF2, SECISBP2, LRAT, ADPGK, RAB14, ATP5MF, MECR, ACOT7, RPS13, ACSM6, GPT2, GYS2, RPS10, CYP46A1, SRD5A2, COQ3, BCO1, GALT, CYP4F2, ALPI, EHHADH,
FAH, PITPNB, HYAL1, ST3GAL6, ACSM4, ATP5MC3, MED12, LARS1, MARS1, ARV1, HSD11B1, GNG2, BHMT2, GPI, PLEKHA6, SACM1L, B4GALT6, CCNC, CBLIF, NAMPT, ACER1, GK, ISYNA1, SLC25A16, SLC35D1,
ASAH2, ARSF, FDXR, RPL14, SULT1C4, RPL7A, VDR, GNG5, PSMC6, PDK3, CES1, PPA1, CPS1, B4GALT3, MED13L, DSE, HACD4, ADRA2C, CYP2W1, SLC25A15, BAAT, CLPS, FPGS, TYR, HSD17B12,
PANK3, CHD9, CYP2C9, GAL3ST1, FMO3, BCAN, SEPHS2, RPL7, CACNA1A, AKR7A2, MID1IP1, MCEE, NDUFB3, GBE1, GLP1R, CHST2, FASN, HS6ST3, GOT2, PLEKHA8, CHST7, L2HGDH, HS6ST1, RPS3, CHSY3,
ENTPD1, PON3, UCP1, PIK3R1, GPD2, COX10, RBKS, LYVE1, KARS1, CYP19A1, PRSS1, RMND5A, B4GALT7, UROS, ASNS, MED27, CERS6, GGT7, RPL9, CA14, RPS28, GUSB, MCAT, TRAP1, GGT5,
RANBP9, TMEM86B, DGUOK, PRKCA, FBP1, SEH1L, PIK3R2, PLCE1, SLCO2B1, PLA2R1, SLC35D2, ACBD6, PEX11A, CDIPT, CEMIP, STAR, ACADSB, MOCS1, ADI1, RPL35A, INPP4A, RORA, GLDC, NDUFAB1, AHRR,
AK8, ABHD10, CIAO1, AK9, PPARGC1B, ABCG2, B3GNT4, SLC51B, SLC44A5, OSBPL2, CYP39A1, ACY3, QARS1, SYT5, AGRN, TACO1, DARS1, NUP50, FOLH1, NDUFV3, DUT, SULT1A2, ANKRD1, ENTPD4, QDPR,
ADH1A, DLAT, PIK3R6, CYP7B1, CYP4F11, LDHC, GSTK1, ACBD7, PNPLA5, OPLAH, ACAN, CYP26A1, GID8, NUP35, FLVCR1, CHPF, NDST2, ADPRM, GLIPR1, PLCB4, FBP2, MARCKS, GSTA1, ATP5PF, SLC44A1,
NUDT15, UBB, PRXL2B, PRSS3, GCK, CPOX, ST3GAL1, FABP2, SARS1, HK3, NDUFA12, RPS16, CA4, GPS2, COQ9, NUP37, PSMC3, AS3MT, ELOVL6, XDH, PRKACB, IP6K1, CYB5B, RPL13, HNMT,
GDA, BMX, PLA2G4B, IMPA2, TMEM177, PFKL, RHD, SEPSECS, HAGH, ADIPOQ, HS3ST4, SLC25A13, RPL27, TK1, NDC1, SLC25A17, CYP21A2, VAPA, AKR1C2, SDC4, KCNC2, CUBN, CHST12, TDO2, MED15,
CERS1, CD320, ADRM1, OXA1L, RPS9, NMRK1, ESD, HIBCH, DDO, HMGCR, CPNE7, CARNMT1, SPNS2, TBXAS1, RTEL1, NDUFA10, APOE, ALDH3B2, GSTT2B, TSPO, HIGD1C, ACACA, SDC2, PAPSS1, BCKDK,
UQCR11, ABCC2, CYP2S1, OSBPL9, B3GAT1, ALOX5AP, PHYH, RPS27, RPL36AL, IDH1, MOCOS, MOCS3, RPL28, NUDT10, PPT1, PDPR, NDUFA9, RPL13A, PLA2G6, IDI2, CS, HSD17B3, BCAT2, SMPD3, NUP85,
PPARG, AGL, PRKAG2, SERINC1, AKT1, AMACR, NDUFAF5, ST3GAL3, RPS7, ALAS1, PIK3C2A, GNAS, KHK, NEU1, CKB, CYB5R3, FDFT1, AGPS, RPL11, IMPDH1, PPIP5K2, NAPRT, ACACB, SLC25A14, AOC2,
IARS1, MED17, ITPR2, FITM2, MLXIPL, PTGDS, TXNRD1, NFYA, AMPD1, UQCRC2, PLCD3, PFAS, GLYATL1, GCHFR, IDH3A, SDHAF1, UGT2B15, ACER3, TPTE, GNPDA1, ATP5F1C, PON1, PIK3C2G, COX5A, COX17,
SAMD8, IMPDH2, GGPS1, NDUFB7, POMP, PNPLA3, CHAC1, GPAM, ECSIT, ETNK1, NDUFAF3, GDPD3, TIMM21, RPS15, PLA2G2F, NUP214, NDUFS7, ARSB, DHTKD1, SLC2A2, PIP5K1A, ACSL3, TRIB3, ACMSD, ISCA1,
RPL18A, RPL32, NT5C2, PIK3R3, B4GALNT2, PGM2, NDUFS6, SULT1E1, NDUFA1, ACSF2, PPAT, CNDP2, DCTPP1, RPS26, ACSBG2, PIP4K2B, OAZ3, PLA2G5, OTC, VNN1, CYC1, GADL1, UGT1A3, PFKFB1, GLRX5,
PI4K2A, NUDT3, AKR1B1, PGK1, CYP2D6, IP6K3, SLCO1B1, MDH1, APOC3, NUDT16, COX6A2, AWAT1, SPTSSB, SPTLC1, GMPR, SUMO2, MED24, LDHAL6B, STARD10, ALDH2, UMPS, PDSS1, AK2, POLD1, KDSR,
NDUFA8, INPP1, NDUFA13, RPS24, GPX2, SLC26A1, GGT1, MLYCD, CYP4F22, SUOX, UST, GNG11, PGP, MTHFD2, UGT2A1, COX7B, ALDH3A1, PLIN3, RPS6, RPL35, CRAT, BMAL1, NSDHL, FADS1, NDUFB9,
DHODH, AGXT2, HMMR, GNMT, PDXK, NDUFB10, GRHPR, COX16, PRKAR2A, DDHD2, PDSS2, AK7, CSNK2A2, MINPP1, QPRT, PLA2G2E, HACL1, RPL27A, ERCC2, RARS1, KCNB1, GK2, ENTPD5, DDC, ATP5MG,
AGPAT5, MRI1, ADCY7, FUT7, HSD17B4, OSBP, MTMR4, CYP2B6, AMN, AK1, TYMS, B3GAT3, NR1H2, ACSM2B, CRYL1, PDHB, SLC27A5, GCLC, HGD, ARSH, ACAT2, MED11, GPC1, MED7, SIRT3,
VDAC1, CROT, COX5B, NDUFS5, PUDP, IDH3B, SCLY, TH, NCOA1, DECR1, SLC25A28, RPS3A, UGT2B11, SORD, GPX1, HADHB, SDHD, PRELP, MED6, PSMC2, SAR1B, AIMP1, ACSS3, MED16, PGK2,
B3GNT2, GPC4, SUMF2, BBOX1, LYRM7, MLX, CHST9, TYRP1, TK2, ATP5F1B, MAN2C1, CA13, GSTZ1, MTMR2, PGM1, ACAA1, MTF1, RPLP1, RPS25, CDS1, VNN2, APOM, DUSP23, NAALAD2, IDH3G,
ACOT4, BGN, FABP7, GLB1L2, NAGLU, ADH1B, LMBRD1, GCLM, STARD5, VKORC1, DLST, SDHA, PIK3R5, SGMS1, HPDL, COX6C, RPL26, AKR1D1, NFS1, PM20D1, GSTM2, THRAP3, G6PC3, PRODH2, PIP4K2A,
SLC52A1, B3GALT5, INPP5A, CES2, CYP7A1, NUDT7, NUBPL, SLC44A2, EPRS1, IDI1, CYP2C18, CYCS, COX7C, HAAO, CYP4F8, DMAC1, GSS, GBA1, PGAM2, TIPE2, DAO, ALOX12, SCAP, SMPD1, DIO3,
GMPS, DCK, CYP2F1, MMUT, LDLRAP1, HAO1, CHAC2, PET100, SDC3, RAB4A, TXN, MTM1, SFXN4, ACADVL, NDUFA5, LCLAT1, NME4, PARP8, LRP8, PPP2R1A, ME1, CALM1, OXCT2, GPC6, ACOT9,
FABP12, KYAT1, IDH2, PARP6, RPIA, NUBP2, CMPK1, OLAH, DSEL, LIPI, CREBBP, TALDO1, GID4, MOGAT2, CHKB, MTR, NUDT12, SLC25A44, RPS21, SIN3A, MAN2B2, SLC6A7, PITPNM2, CYP2R1, ADCY2,
HSD3B1, CSPG5, PCYT1A, RPS4Y1, AK6, SEC24D, NDUFS1, AMT, NUBP1, SMS, SLC25A11, SPTLC2, ABO, RPL18, WASL, BST1, SLC25A22, SLC23A1, PECR, GPAT3, PLCH1, TKFC, SPTSSA, XYLB, FOLR2,
XYLT2, CSNK1G2, HAS3, PTDSS2, NAT1, ECI1, HMGCS2, ASPA, CA6, GPAT2, BCHE, CHST14, CYP4A11, GNPAT, EPHX1, PYCR3, PON2, CSPG4, RNLS, OSBPL5, THEM4, PHKG1, ENPP2, TMEM126B, SDHAF2,
GYS1, RPL22L1, CTRB1, NUP42, FHL2, PRKG2, FOXRED1, GSTT2, SULT6B1, UGT1A9, NCOA6, ACSM5, PDHA1, PARP10, MTMR6, CTH, PIK3R4, RPS17, ARF3, TPTE2, AANAT, NDUFB2, GNG4, PARP16, HLCS,
RPLP0, ACOT12, PAPSS2, B3GAT2, SLC19A2, MMAA, CRYM, PIP5K1B, NUP133, D2HGDH, ODC1, FTCD, HMBS, LRP10, SLC5A8, ALDH9A1, SDHC, SQLE, TMEM186, NDST1, COQ5, UCP2, PSMA4, PLAAT2, MTMR9,
ATP5F1E, TPO, CYP3A43, NFYC, GSTA2, SUCLG2, MPST, HSD17B7, PSMD11, RPL23, INPP5K, ENTPD7, UQCRC1, KCNS3, GOT1, NME2, MBOAT1, COX15, ACADS, NDUFA11, AK5, NT5C1A, NDUFB4, ENTPD6, ALDOB,
NUP43, SDS, NDUFV2, MIGA2, GLYAT, SLC22A13, MED19, NUDT1, GPC3, B3GALT6, SUMF1, PPP2R5D, CARNS1, XYLT1, HS3ST1, PHOSPHO1, ASPG, ARSJ, UGT1A5, SARDH, GSTO2, PFKFB4, ALOX12B, PDP1, UQCR10,
NUP107, HPSE2, AHCYL1, PAH, UBA52, CDS2, B4GAT1, ELOVL1, M6PR, PSAT1, NDUFA3, ST3GAL5, SEC24A, DHFR2, AWAT2, SRD5A3, DCT, PLD4, COQ4, CMBL, PEMT, GCSH, MAOA, MAN2B1, GSTM1,
UQCC2, ADCY1, PYURF, NEK1, BLVRA, UQCRB, COX6B2, TCN2, ADK, ALOX15, AIP, PYCR1, UCKL1, B4GALNT1, GNGT1, ACSL6, ABCC3, PNPO, SLC25A42, CARM1, CPNE6, NDST3, ST8SIA5, PLCH2, HSD17B11,
HCCS, SRD5A1, NEU4, PLCB2, FABP1, ATP5MC2, LTC4S, OCRL, NADK, BDH2, ABCC5, RAN, GLUD1, ECI2, DPYD, ETHE1, MTMR14, NMT1, BTD, HSPG2, SLC35B2, MTHFS, AASDHPPT, HSP90AB1, LDHB,
LIPH, MAT1A, ITPR1, A4GALT, UROC1, ACOT11, PPARGC1A, AKR7A3, CYP26B1, TNFAIP8, INPP4B, MBOAT7, GNG10, UPP1, RAB5A, CERS4, HKDC1, MAT2B, HSD17B1, EP300, MED22, HS2ST1, SELENOI, PRKACG, NDUFB1,
HILPDA, PRODH, HMOX1, COX11, SQOR, SLC36A4, PNPLA2, INPP5J, RPL10, LDLR, GNG3, GLCE, KMO, GAMT, CTPS1, FXN, AGXT, GRHL1, TIPE3, CSNK2A1, MGST1, VAC14, ENPP1, HK1, TRMT112,
GLUD2, CYGB, PLA2G4D, HSD3B7, NCOR2, HSP90AA1, MPC2, LPGAT1, IVD, ST3GAL2, MED21, GNAI2, PPP1CC, ADIPOR1, CERK, GC, PLPP1, NMNAT2, NCOA2, COA5, RPP14, FAR2, GCG, AKR1C1, BPHL,
PNPLA4, FABP5, RPS23, CYP4V2, SLC6A8, TPR, RAPGEF4, MED26, HDAC3, UGT2B28, MED13, OAT, CSGALNACT2, LRP2, CA2, PRKD2, CPNE1, ACO1, PISD, UGP2, NDST4, GDPD5, MED25, PDP2, PSTK,
VCAN, RPL24, GLYCTK, MED23, HSD3B2, OCA2, ALDH3A2, ADCY9, EXT1, MED30, SLC44A4, COXFA4, POM121C, ADCY5, PLA2G2A, PPT2, ASAH1, HMGCLL1, PLEKHA1, MAT2A, RPL8, MANBA, ALDH1L2, GNS, BPGM,
ETNPPL, BPNT2, CBR4, PITPNM3, DPEP2, ACSM1, PRKD3, COX14, SMPD2, RPS4X, HAS1, RRM2, GCAT, ELOVL2, PPP2CA, PPP1CB, GLUL, CBR3, TST, RAP1A, PAOX, SRR, ABCB11, NNT, CYP4F12,
B4GALT1, INSIG2, DMAC2, PTS, GALK1, GPC2, HSD17B10, UCK1, GART, SLC37A2, SLC9A1, THEM5, PET117, COQ8A, SLC37A1, G6PD, SYNJ1, ABCA1, DCTD, NUDT11, ABCD1, SNAP25, PLEKHA2, PSMB7, MTMR3,
ASL, CYP11B1, GSTA4, NT5E, SLCO1A2, PLCD4, ENO2, RPL17, SDSL, LPIN3, CBR1, MTARC1, POFUT4, AHCY, SLC19A3, LPCAT2, ITPK1, FUT2, EBP, NCOA3, FH, ACSM3, RHCE, ALDH1B1, NT5C,
PPP2CB, SMPD4, CHST6, RPS8, ACAD9, SPHK2, PSMA2, DNPH1, STX1A, COX19, SGMS2, TM7SF2, PARP9, OSBPL7, HADHA, CHST13, HGSNAT, SGPL1, SLC3A2, LETM1, RPL39L, GNG13, GDE1, ACAT1, ADIPOR2,
AGPAT2, PCTP, MVK, SERINC3, ALDH3B1, PSMA3, BCO2, ACHE, SLC2A1, BRIP1, FLAD1, MED9, CYP51A1, CES3, PIK3C2B, NCOR1, PGLS, PCK1, NNMT, NEU3, CMC1, AGPAT1, DCN, SIN3B, DIO2,
PDK1, SLC52A3, ADHFE1, PLBD1, SLC25A27, ENPP7, ATP5PD, RPL10A, TSPOAP1, PRPS1L1, GLS2, GLB1L, PHGDH, RBP1, EEFSEC, SULT1B1, ST6GALNAC5, AGT, NUDT19, HEXA, TMEM223, PDZD11, IDO1, HSD17B13, NDUFS8,
PI4KB, ACP6, DIO1, SCP2, OAZ1, COMT, PANK4, CKMT2, TPK1, UGT2B4, NDUFB5, PARP14, FMOD, LYRM2, ACOX1, ARG1, MED29, BCS1L, FADS2, ENTPD3, ITPR3, SEC13, COQ10B, RRM1, UGT1A7,
HSCB, PSMC4, MAPDA, SUCLA2, SLC25A32, PCYT1B, DDHD1, TPH1, INPP5F, SDHAF4, PLA2G10, MTRR, PPP1R3C, TPMT, ANGPTL4, PRPS2, AAAS, NR1D1, TXN2, DBI, NR1H3, GNG8, PLCZ1, MAPKAPK2, RPL22,
IPMK, INPP5B, COQ10A, GAPDH, NDUFV1, NUP58, BHMT, PIAS4, CYP4B1, PSMB3, KGD4, PNPLA7, MTHFR, B3GNT5, POR, LYPLA1, GLB1L3, RPL30, CPNE3, ACSL1, STK11, MTMR10, GGCT, CTSA, ME2,
TBL1X, PIK3CD, NDUFAF2, BCKDHB, PLA2G4A, PGM2L1, SPHK1, ABHD14B, RAPGEF3, OMD, FAHD1, NOSIP, MED4, PPCS, ITPKA, FABP9, ACOXL, UROD, ACLY, SLC5A6, PPOX, ESRRA, DBT, GDPD1, PLEKHA5,
SLC25A10, UGT2A3, ADCY4, ECHS1, COX8A, NDUFA6, IDO2, EPHX2, MAEA, ABCD4, COA3, RPL37A, RPL39, AACS, AASS, STS, NDUFAF4, GNB2, NDOR1, PMVK, NDUFA2, AMD1, SLC6A12, GSTP1, PLA2G4C,
ISCU, TAFAZZIN, ATP5F1A, TPST1, DMAC2L, PSMD13, B4GALT5, TPH2, ADCY6, RPL38, CYP27A1, APOC2, UGT2B7, PNKD, EXT2, PLA2G4F, RPS12, CDA, MPC1, ATP5MJ, ALDH1A1, SYNJ2, HIGD2A, HSD11B2, NDUFB11,
SLC7A5, RRM2B, PNP, HACD1, CSAD, NUDT13, NDUFS2, ACAD10, MED8, CA3, HEXB, ACOX3, MORC2, AOX1, ACAD8, ARSD, ABCC8, CSGALNACT1, ETFB, TECRL, COX6B1, SHMT1, SEC24B, ADSS2, ADH1C,
PLCD1, SEC24C, CKM, SLC52A2, PYGL, CYP1A2, OXCT1, AK4, SDC1, PLAAT1, PLCG1, EPM2A, SMIM20, PLCG2, APIP, RPL5, NDUFAF1, PSMB1, FUT9, PLD2, ACOX2, CD44, SLCO1B3, SLC27A2, ETFA,
PDK4, PTGS1, B3GNT3, RUFY1, DEGS2, DTYMK, ASPNAT, LHPP, PSMC1, NCAN, NQO1, ACOT13, GGT6, CACNA2D2, SULT1A3, PIPOX, HPGD, DCAKD, HS3ST3A1, UQCC3, UGT8, AMPD3, AKR1A1, CIDEC, HACD2,
SERINC4, RPL26L1, VAPB, CACNA1E, UCP3, FAM120B, CKMT1A, GALE, CHST1, LDHAL6A, ALOX5, ENTPD8, AHR, UGT3A1, ITPKC, LRP12, PIP4P1, MGLL, CYP1A1, LALBA, GPD1, ABHD3, SLC25A12, MTARC2, PGAM5,
THRSP, ALAD, LPL, ACP5, SDHB, ATP5MC1, CRLS1, MED28, MMAB, SLC19A1, COX7A1, ATP5PO, CYP2E1, ABHD5, CYP2C8, SRM, DGAT2, ARSA, PNLIP, ADCY3, SULT1A4, SULT2B1, DHCR7, RAB5IF, ENOPH1,
GLO1, BPNT1, RPS5, SLC2A3, ST3GAL4, PRKAA2, AKR1C4, TTPA, GALNS, ALDH6A1, PI4K2B, FABP6, ALDH4A1, SP1, STXBP1, AGK, PSMD12, PLIN1, ADSL, PNMT, PTGR1, G6PC2, NUP62, SMARCD3, GNA15,
NMRK2, CHRM3, GPHN, PRKAB2, ADCY8, RPL10L, RPL36A, RXRB, SC5D, PPARA, RPL34, SLC25A19, DUOX2, ABHD4, ADH4, LRP1, ME3, CPT1B, CYP3A4, CA1, CLOCK, ENPP6, PLAAT4, AGPAT4, CHST5,
CA5A, PXMP2, PLA2G2D, RPL41, INSIG1, MED20, B3GNT7, HSPA9, PSAP, UGT1A4, UBIAD1, PLB1, CYP11A1, PDK2, GNAQ, TGS1, PIK3C3, PPM1L, GLYATL2, TMEM126A, ENO1, DPEP1, NAXE, APRT, GM2A,
DCXR, CA12, CDK8, UPP2, COQ6, RPL6, CHP1, SCD, NAT2, CYP4A22, PGAM1, HACD3, PRKAR1A, ARSK, DECR2, NDUFC1, PLPP3, DMGDH, AKR1C3, VAMP2, KERA, PRKAR2B, MFSD2B, PYCR2, CIAO3,
FDX2, HS3ST6, CERS5, RPL19, ARG2, SLC25A4, MTMR8, PSMD2, GCDH, RPSA, CERS3, DBH, NDUFAF8, PPA2, SLC23A2, CHDH, ORMDL3, GPT, ZDHHC21, HEMK2, NDUFAF6, ENTPD2, MTHFD1, INPP5E, KCNG2,
BCKDHA, COASY, HYAL2, COX7A2, ACSS1, SDHAF3, CAD, RPEL1, PARP4, CERS2, OGDH, HS3ST3B1, CTRB2, ETFDH, GPX4, CHST15, AKR1B15, SERPINA6, NR1H4, PSMA7, IDUA, APOA1, COX4I1, TECR, DUOX1,
ADO, COX6A1, CYP3A5, SHMT2, ACSM2A, SLC27A3, RPS15A, LIPE, RPL37, CA7, RPS29, PCK2, CACNA1D, OSBPL8, ENO4, PTPN13, NOS3, FUT6, HMGCS1, SIRT4, ELOVL4, HS3ST2, UQCC6, UQCRQ, ABCB7,
ATP5PB, GNA14, CACNB2, FUT1, STAB2, INS, GYG1, NME3, SLC25A21, CERT1, PHKA2, MED1, RPS14, UGT2B10, AMPD2, HBG1, PSMA5, CAV1, SLC51A, B3GALT2, FMO2, PRKD1, OSBPL1A, FAU, AGPAT3,
MOGAT3, SLC25A37, GSTA3, IDS, PHYKPL, APOA2, HDC, ALOXE3, PYGM, AGMO, AGMAT, ARSL, SULT2A1, FIG4, ACAA2, PCCA, EEF1E1, CYP3A7, SULT4A1, HMOX2, PLEKHA3, MVD, NADK2, SMOX, DHCR24,
AZIN1, INPP5D, ADH6, MMACHC, DEGS1, ACO2, ELOVL7, MIOX, CYP2U1, RFK, MGST2, CYP26C1, BCAT1, PLCB3, ACSL5, ACER2, ADSS1, HAS2, NAGS, ACOT2, NUP153, TIPE1, CYP17A1, ITPA, PIKFYVE,
OSBPL10, TSTD1, GNB3, UGCG, AOC3, SLC44A3, BLVRB, GLYATL3, ARSI, COA1, LGMN, RPLP2, OSBPL6, TNFRSF21, RDH11, SBF2, SREBF1, PSMB2, ATP5ME, SEC23A, SPTLC3, PAICS, CYP2C19, PCYT2, TPST2,
NUP188, TIMMDC1, PIK3CB, COQ2, NUP205, CIDEA, ELOVL3, SULT1A1, APOA4, AFMID, GNG12, ACAD11, MTHFD2L, NT5C1B, IMPA1, LPCAT1, IL4I1, PSMD1, RANBP2, CHST3, CD38, TAT, UQCC5, NME1, ABCB4,
CHAT, ATIC, MTMR7, ACOT8, NDUFB8, GAA, RPS19, HPGDS, PFKFB3, MED10, UGT1A8, DLD, MCCC2, NUP98, RPS20, PHKA1, GNB5, CSNK2B, NQO2, ADA, ARNT2, PLA2G4E, PPM1K, POFUT3, AKAP5,
PLD1, OSBPL3, RPS18, PRPS1, AIMP2, PTGS2, SAT1, UGT2B17, NT5M, STARD3NL, NMT2, HMGCL, RPS27L, NUP160, SAMHD1, CHKA, KPNB1, ACY1, PANK1, HADH, HSD17B2, IP6K2, SLC45A2, PLD3, SLC25A20,
HPRT1, HOGA1, FITM1, AADAC, NUP210, UGT1A1, RBP2, MMADHC, PLA2G12A, LHB, RPL29, GAPDHS, SCO2, WDR26, IPPK, SERINC2, PSMA6, HPD, GMPR2, MTMR1, AADAT, CPT2, POMC, PSMD6, HK2,
ARSG, PPCDC, NOSTRIN, ACADL, PITPNM1, ALOX15B, ADH5, APOA5, GBA3, PSMD3, PCBD1, HPSE, NUDT8, GLA, CYB5A, PTGES3, AMDHD1, B4GALT4, SLC27A1, SERINC5, PDHX, ACSF3, PLAAT5, G6PC1, ADRA2A,
HIBADH, DDAH1, UGDH, CTPS2, KYNU, TTC19, UQCRH, MED14, GUK1, HS3ST5, DPYS, LUM, PSPH, INMT, NUP93, UQCRFS1, RAE1, CHPT1, PLA2G1B, AZIN2, RPL31, RPS11, NPAS2, ALDH1L1, PYGB,
PNPLA8, MTHFD1L, CYP27B1, PTGES, TMLHE, PNPLA6, PCCB, SLC26A2, UCK2, PANK2, DERA, PIP4K2C, CYP1B1, IYD, RPS2, FUT4, FECH, ALDH7A1, B3GALT1, GATM, ITPKB, COX4I2, ABCC1, GNPDA2, ORMDL1,
RPS27A, NMNAT1, PIK3CG, GNGT2, CA5B, PKLR, HYAL3, GNG7, SLC25A18, CD36, LPIN1, ENPP3, ST6GALNAC6, LPCAT3, CYP2A13, FAAH2, ACADM, PLPP2, GSR, PLIN2, SLC22A5, MED31, ADH7, CYP2J2, RPS4Y2,
PSMD14, CYP8B1, NHLRC1, NUDT9, FAR1, PLAAT3, RPL3L, DGAT2L6, SBF1, GSTT1, MTMR12, FDPS, TCN1, PIP5K1C, GPC5, GSTO1, SGPP2, MOCS2, TPI1, MED18, UPB1, ETNK2, APOB, GCGR, AUH,
TBL1XR1, MBTPS1, NUDT5, GNAI1, NDUFS3, NUDT18, LDHA, DNM2, MDH2
